Effector cell, Spleen, Type-2 diabetes
Mus musculus, CellMarker 2.0

Cell Ontology: CL:0000968
Papers: CD8 + T-cell plasticity regulates vascular regeneration in type-2 diabetes. Theranostics 2020 (PMID 32226549)
Tissue: Spleen
Condition: Type-2 diabetes

Marker genes (6):
- Cd44 (CD44 antigen): experiment (PMID 32226549)
- Id2 (inhibitor of DNA binding 2): experiment (PMID 32226549)
- Ifngr1 (interferon gamma receptor 1): experiment (PMID 32226549)
- Loxl2 (lysyl oxidase-like 2): experiment (PMID 32226549)
- Stat4 (signal transducer and activator of transcription 4): experiment (PMID 32226549)
- Zeb2 (zinc finger E-box binding homeobox 2): experiment (PMID 32226549)
